Organism: Homo sapiens
Source: Orphanet rare diseases and associated genes

Associated genes (1):
- AMPD2 (adenosine monophosphate deaminase 2): disease-causing germline mutation(s), PMID:24482476

Disease: Autosomal recessive spastic paraplegia type 63
Autosomal recessive spastic paraplegia type 63 (SPG63) is an extremely rare and complex form of hereditary spastic paraplegia characterized by an onset in infancy of spastic paraplegia (presenting with delayed walking and a scissors gait) associated with short stature, and normal cognition. Periventricular deep white matter changes in the corpus callosum are noted on brain imaging. SPG63 is caused by a homozygous mutation in the AMPD2 gene (1p13.3) encoding AMP deaminase 2.
Identifier: ORPHA:401805
Parent terms: is a Autosomal recessive complex spastic paraplegia
